Organism: Mus musculus
Source: Alliance of Genome Resources curated wild-type expression
Aspect: anatomical structure

Genes expressed here (83):
- C1qbp (complement component 1, q subcomponent binding protein): (TS23, RNA in situ)
- Id2 (inhibitor of DNA binding 2): (TS27, RNA in situ); (TS23, RNA in situ)
- Hand1 (heart and neural crest derivatives expressed 1): (TS23, RNA in situ)
- Gja1 (gap junction protein, alpha 1): (TS23, RNA in situ)
- Myc (Myc proto-oncogene, bHLH transcription factor): (TS23, RNA in situ)
- Csrp1 (cysteine and glycine-rich protein 1): (TS28, RNA in situ); (TS23, RNA in situ)
- Igf1 (insulin-like growth factor 1): (TS23, RNA in situ)
- Mgp (matrix Gla protein): (TS23, RNA in situ)
- Dact1 (dishevelled-binding antagonist of beta-catenin 1): (TS23, RNA in situ)
- Myct1 (myc target 1): (TS23, RNA in situ)
- Ano1 (anoctamin 1, calcium activated chloride channel): (TS23, RNA in situ)
- Me2 (malic enzyme 2, NAD(+)-dependent, mitochondrial): (TS23, RNA in situ)
- Nfs1 (nitrogen fixation gene 1 (S. cerevisiae)): (TS23, RNA in situ)
- Tpm2 (tropomyosin 2, beta): (TS28, RNA in situ); (TS23, RNA in situ)
- Col9a1 (collagen, type IX, alpha 1): (TS23, RNA in situ)
- Khsrp (KH-type splicing regulatory protein): (TS23, RNA in situ)
- Nebl (nebulette): (TS23, RNA in situ)
- Hoxa11 (homeobox A11): (TS23, RNA in situ)
- Col14a1 (collagen, type XIV, alpha 1): (TS23, RNA in situ)
- Ccnd1 (cyclin D1): (TS23, RNA in situ)
- Col3a1 (collagen, type III, alpha 1): (TS23, RNA in situ)
- Myh11: (TS28, RNA in situ); (TS23, RNA in situ) PMID:17452023; 1 more
- Sncaip (synuclein, alpha interacting protein (synphilin)): (TS23, RNA in situ)
- Bach2os (BTB and CNC homology 2, opposite strand): (TS23, RNA in situ)
- Itgav (integrin alpha V): (TS23, immunohistochemistry) PMID:21855915
- Sparc (secreted acidic cysteine rich glycoprotein): (TS23, RNA in situ)
- Mfap2 (microfibrillar-associated protein 2): (TS23, RNA in situ)
- Tshz3 (teashirt zinc finger family member 3): (TS23, RNA in situ)
- Sema5a (sema domain, seven thrombospondin repeats (type 1 and type 1-like), transmembrane domain (TM) and short cytoplasmic domain, (semaphorin) 5A): (TS23, RNA in situ)
- Kmt2e (lysine (K)-specific methyltransferase 2E): (TS23, RNA in situ)
- Lrp2 (low density lipoprotein receptor-related protein 2): (TS23, immunohistochemistry)
- Tgm5 (transglutaminase 5): (TS23, RNA in situ)
- Nr2f2 (nuclear receptor subfamily 2, group F, member 2): (TS23, RNA in situ)
- Hapln1 (hyaluronan and proteoglycan link protein 1): (TS23, RNA in situ)
- Ptch1 (patched 1): (TS28, RNA in situ); (TS27, RNA in situ); 1 more
- Elavl1 (ELAV like RNA binding protein 1): (TS23, RNA in situ)
- Stard4 (StAR related lipid transfer domain containing 4): (TS23, RNA in situ)
- Alx1 (ALX homeobox 1): (TS23, RNA in situ)
- Pou3f1 (POU domain, class 3, transcription factor 1): (TS23, RNA in situ)
- Pid1 (phosphotyrosine interaction domain containing 1): (TS23, RNA in situ)
- Gulp1 (GULP, engulfment adaptor PTB domain containing 1): (TS23, RNA in situ)
- Dzip1 (DAZ interacting protein 1): (TS23, RNA in situ)
- Lgals1 (lectin, galactose binding, soluble 1): (TS23, RNA in situ)
- Olfml3 (olfactomedin-like 3): (TS23, RNA in situ)
- Fgf20 (fibroblast growth factor 20): (TS23, RNA in situ)
- Mfap4 (microfibrillar-associated protein 4): (TS23, RNA in situ)
- Mmrn1 (multimerin 1): (TS23, RNA in situ)
- S1pr3 (sphingosine-1-phosphate receptor 3): (TS23, RNA in situ)
- Vldlr (very low density lipoprotein receptor): (TS23, RNA in situ)
- Col23a1 (collagen, type XXIII, alpha 1): (TS23, RNA in situ)
- Tgfb2 (transforming growth factor, beta 2): (TS23, RNA in situ)
- Snai2 (snail family zinc finger 2): (TS23, RNA in situ)
- Pgf (placental growth factor): (TS23, RNA in situ)
- Pdgfra (platelet derived growth factor receptor, alpha polypeptide): (TS23, RNA in situ)
- 0610005C13Rik (RIKEN cDNA 0610005C13 gene): (TS23, RNA in situ)
- Actc1 (actin, alpha, cardiac muscle 1): (TS28, RNA in situ)
- Tgfb1i1 (transforming growth factor beta 1 induced transcript 1): (TS23, RNA in situ)
- Col6a3 (collagen, type VI, alpha 3): (TS23, RNA in situ)
- Tgfbi (transforming growth factor, beta induced): (TS23, RNA in situ)
- Aff3 (AF4/FMR2 family, member 3): (TS23, RNA in situ)
- Eya4 (EYA transcriptional coactivator and phosphatase 4): (TS23, RNA in situ)
- Hoxa10 (homeobox A10): (TS23, RNA in situ)
- Nr1h4 (nuclear receptor subfamily 1, group H, member 4): (TS23, RNA in situ)
- Ppp1r3c (protein phosphatase 1, regulatory subunit 3C): (TS23, RNA in situ)
- Meis1 (Meis homeobox 1): (TS23, RNA in situ)
- Niban1 (niban apoptosis regulator 1): (TS23, RNA in situ)
- Susd2 (sushi domain containing 2): (TS23, RNA in situ)
- Aqp1 (aquaporin 1): (TS23, immunohistochemistry); (TS23, immunohistochemistry) PMID:18618131; 3 more
- Lix1l (Lix1-like): (TS23, RNA in situ)
- Emilin1 (elastin microfibril interfacer 1): (TS23, RNA in situ)
- Ptn (pleiotrophin): (TS23, RNA in situ)
- Tcf21 (transcription factor 21): (TS23, RNA in situ); (TS27, RNA in situ)
- Ms4a6b (membrane-spanning 4-domains, subfamily A, member 6B): (TS23, RNA in situ)
- Acta2: (TS26, immunohistochemistry) PMID:25968320; (TS23, immunohistochemistry) PMID:21855915
- Tbx18 (T-box18): (TS25, immunohistochemistry) PMID:26235987
- Nid2 (nidogen 2): (TS23, RNA in situ)
- Dnm3os (dynamin 3, opposite strand): (TS23, RNA in situ)
- Gria4 (glutamate receptor, ionotropic, AMPA4 (alpha 4)): (TS23, RNA in situ)
- Prrx1 (paired related homeobox 1): (TS23, RNA in situ)
- Prickle2 (prickle planar cell polarity protein 2): (TS23, RNA in situ)
- Myl9 (myosin, light polypeptide 9, regulatory): (TS23, RNA in situ); (TS28, RNA in situ)
- Syisl (Synpo2 intron sense-overlapping lncRNA): (TS23, RNA in situ)
- Ltbp1 (latent transforming growth factor beta binding protein 1): (TS23, RNA in situ)

Structure: pelvic smooth muscle
Identifier: EMAPA:28120
Parent terms: is a smooth muscle tissue; part of renal pelvis
